# response to muscle inactivity

Organism: Mus musculus
Source: Gene Ontology annotations
Aspect: biological process
Evidence codes: IEA electronic annotation

Any process that results in a change in state or activity of a cell or an organism (in terms of movement, secretion, enzyme production, gene expression, etc.) as a result of a muscle inactivity stimulus.

Genes annotated directly (2):
- Casq1 (calsequestrin 1): involved in, IEA
- Pik3ca (phosphatidylinositol-4,5-bisphosphate 3-kinase catalytic subunit alpha): involved in, IEA

Further genes annotated to more specific terms (8):
Fbxo32, Actn3, Hdac4, Dag1, Myog, Scn5a, Dmd, Trim63

Identifier: GO:0014870
Parent terms: is a response to inactivity
Child terms with annotated genes: response to denervation involved in regulation of muscle adaptation (9)
